# autosomal dominant intellectual developmental disorder 30

Organism: Homo sapiens
Source: Rat Genome Database disease ontology annotations
Evidence codes: IAGP association of genotype and phenotype

An autosomal dominant intellectual developmental disorder that has material basis in an autosomal dominant mutation of the ZMYND11 gene on chromosome 10p15.3.

Genes annotated directly (2):
- ZMYND11 (zinc finger MYND-type containing 11): IAGP from ClinVar; IAGP from OMIM; IAGP from ClinVar PMID:22542183; 4 more
- ATP2B1 (ATPase plasma membrane Ca2+ transporting 1): IAGP from ClinVar PMID:25741868

Identifier: DOID:0070060
Synonyms: autosomal dominant intellectual developmental disorder-30 with speech delay and behavioral abnormalities; autosomal dominant intellectual disability 30; autosomal dominant mental retardation 30; autosomal dominant non-syndromic intellectual disability 30; MRD30; ZMYND11-related condition
Parent terms: is a autosomal dominant intellectual developmental disorder
